Relations of Homo sapiens CTDNEP1 in curated interaction databases, through Pathway Commons

CTDNEP1 interacts with AAAS (IntAct/BioGRID) [PMID 27880917]; ABCD3 (IntAct/BioGRID) [PMID 27880917]; ACBD5 (IntAct/BioGRID) [PMID 27880917]; ALDH3A2 (IntAct/BioGRID) [PMID 27880917]; APEX1 (BioGRID) [PMID 28986522]; ARL6IP1 (BioGRID) [PMID 35271311]; ATP2A2 (IntAct/BioGRID) [PMID 27880917]; ATP6AP1 (IntAct/BioGRID) [PMID 27880917]; C3orf52 (BioGRID) [PMID 33961781]; CCDC107 (IntAct/BioGRID) [PMID 28514442, 33961781]; CCDC47 (IntAct/BioGRID) [PMID 27880917]; CDCA3 (BioGRID) [PMID 26186194, 33961781]; CNEP1R1 (IntAct/BioGRID) [PMID 22134922]; CUL7 (BioGRID) [PMID 31343991]; EDAR (BioGRID) [PMID 33961781]; EMC1 (IntAct/BioGRID) [PMID 27880917]; EMC3 (IntAct/BioGRID) [PMID 27880917]; ENTREP1 (BioGRID) [PMID 26186194]; ENTREP3 (IntAct/BioGRID) [PMID 28514442]; EVA1C (IntAct/BioGRID) [PMID 26186194, 28514442, 33961781]; FTL (BioGRID) [PMID 33961781]; GNAI1 (BioGRID) [PMID 26186194]; GRAMD1A (IntAct/BioGRID) [PMID 27880917]; HAX1 (IntAct/BioGRID) [PMID 27880917]; HLA-DRB1 (IntAct/BioGRID) [PMID 28514442, 33961781].
CTDNEP1 interacts with HNF4A (BIND) [PMID 14988562]; IL20RB (BioGRID) [PMID 26186194]; IL22RA1 (BioGRID) [PMID 33961781]; ITPR1 (IntAct/BioGRID) [PMID 27880917]; ITPR2 (IntAct/BioGRID) [PMID 27880917]; ITPR3 (IntAct/BioGRID) [PMID 27880917]; KCNE3 (BioGRID) [PMID 33961781]; KCNK18 (BioGRID) [PMID 33961781]; KCNMB3 (BioGRID) [PMID 33961781]; LEMD3 (IntAct/BioGRID) [PMID 27880917]; LMBR1L (BioGRID) [PMID 31073040]; MOV10 (BioGRID) [PMID 22658674]; MPL (BioGRID) [PMID 33961781]; NDC1 (IntAct/BioGRID) [PMID 27880917]; NXF1 (BioGRID) [PMID 22658674]; OCIAD1 (IntAct/BioGRID) [PMID 27880917]; OLFM2 (IntAct/BioGRID) [PMID 28514442, 33961781]; OR10H2 (BioGRID) [PMID 33961781]; PDGFRB (IntAct/BioGRID) [PMID 28514442]; PDZD8 (IntAct/BioGRID) [PMID 27880917]; PGRMC2 (IntAct/BioGRID) [PMID 27880917]; PLXDC2 (IntAct/BioGRID) [PMID 28514442]; POR (IntAct/BioGRID) [PMID 27880917]; PTPN1 (IntAct/BioGRID) [PMID 27880917]; RIGI (BioGRID) [PMID 32513696].
CTDNEP1 interacts with SAAL1 (BioGRID) [PMID 33961781]; SENP2 (IntAct/BioGRID) [PMID 27880917]; SLC17A2 (IntAct/BioGRID) [PMID 28514442, 33961781]; SMPD4 (IntAct/BioGRID) [PMID 27880917]; SRPRB (IntAct/BioGRID) [PMID 26186194, 28514442, 33961781]; SUN1 (IntAct/BioGRID) [PMID 27880917]; SUN2 (IntAct/BioGRID) [PMID 27880917]; SYNE1 (BioGRID) [PMID 27880917]; SYNE2 (IntAct/BioGRID) [PMID 27880917]; TEX264 (BioGRID) [PMID 26186194]; TGFBR2 (BioGRID) [PMID 26186194]; TLR5 (IntAct/BioGRID) [PMID 28514442, 33961781]; TMEM92 (BioGRID) [PMID 26186194]; TOP3B (BioGRID) [PMID 35748872]; TRIM13 (IntAct/BioGRID) [PMID 27880917]; TRIM25 (BioGRID) [PMID 29117863]; TUBB6 (IntAct/BioGRID) [PMID 27880917]; UBQLN2 (IntAct/BioGRID) [PMID 32296183]; VEZT (IntAct/BioGRID) [PMID 27880917]; VPS13A (IntAct/BioGRID) [PMID 27880917]; VRK2 (IntAct/BioGRID) [PMID 27880917].